Organism: Homo sapiens
Source: ChEA3 tissue library, lung
Content: genes co-expressed with the factor in samples of this tissue

Co-expressed genes (300):
PPP3CC, STK17A, PITPNC1, ORAI1, DUSP10, ZNF296, SIAH2, KTI12, GATA3, CYTIP, C17orf67, KLRB1, BTG1, TKTL1, P2RY10, SYTL3, RP11-572P18.1, RP11-651P23.4, RPL29P14, ATP5F1EP2, NSMCE3, CLEC2B, AC006014.7, PBX4, ANKRD37,
LY9, RP11-40H20.5, IL2RG, ADORA2A, TREX1, DEDD2, CD96, RHOH, RPS2P24, RNASEK, TERF2IP, RPS2P35, AC245100.1, SOCS1, RP11-23J18.1, NCR3, SLAMF1, RPL21P65, TRGV7, ID2, CD7, FYN, DUSP2, PNRC1, RPL34P6,
AC241585.1, CHST7, RBBP4P1, RPL21P116, CTD-2073O6.1, LTA, GNG2, GNA15, CDC42SE2, IL21R, TRBJ2-2, CH17-8C20.5, RP11-43D4.2, RP11-183G22.1, CRTAM, CCL3, RPS14P8, IGFLR1, ISG20, RP11-956J14.2, RPL12P32, AC125232.1, SH2D2A, PIM3, CREM,
CTD-2287O16.1, FBXL15, SNAI3, ALKBH5, GNG5, PIM1, CMC4, LYSMD2, CMC1, RELB, CCL3L1, MRRFP1, AC079834.1, RP11-570G20.1, EOMES, RP11-61L23.2, SKAP1, HNRNPA1P22, TRBC1, UQCRFS1P1, GFI1, RP11-448G4.2, CMTM3, SLC2A3, ARF6,
TRIM23, RAB33A, RP11-383J24.2, GPR18, RASGRP1, CNPY3, NHEJ1, MT1HL1, GPR65, DDIT4, ADA, RPSAP5, IL12RB2, CTD-2410N18.1, BATF, MTND4P13, RP11-705C15.2, TNIP2, RHBDD2, R3HDM4, RP4-765C7.2, PEBP1P3, CST7, ZNF394, B4GALT3,
TOMM20P2, RP11-214O14.1, RASSF1, EIF4EP2, ALDOC, RP11-638O6.1, RPL36AP10, HSPA8P9, RPL12P1, PRR7, AC069154.4, FAM110A, AC010412.1, AC022405.1, CCSER2, MTFP1, RP11-38O23.7, ATP5MC1P8, BLOC1S4, RP11-533F5.2, XCL2, RASSF5, MTND6P13, SMAP2, RPL18AP16,
TRAT1, RP11-63P12.2, NCR1, AC104297.1, RP11-32A1.2, KRT25, RP4-631H13.4, GUK1, TCF7, TBC1D10A, RSBN1, RP11-54C4.2, TMSB4XP4, PTGER4, RP11-4M23.4, MATK, PCIF1, RORA, TRBJ2-1, TBX21, LYAR, TRGV9, RNF113A, TSC22D3, ATP5MKP1,
PIK3IP1, HMGB2, RP11-539G18.1, CNBP, TBCC, RPL21P7, ZC3HAV1, PRKCH, LSM10, RPL13P12, ZNF410, CHIC2, CTXN3, PLEKHF1, TRGC1, TAP1, GAPDHP21, ARID5A, RUNX3, TIFA, RPS26P56, RAC2, ZNF524, ITM2A, RPL21P41,
S1PR4, ZP1, KRT18P26, HERPUD2, KLHL28, PHF1, KLRC3, HSPA8P1, TRAF6, LRRC10, RPL15P20, BORCS5, RP11-386G11.11, DPH3, SLC7A5P2, HLA-A, ABHD17A, AC093107.7, NAGPA, CYFIP2, FKBP11, RPS3P7, IRF5, GYPC, SGF29,
CD247, BAK1, FBXO42, ARL4C, TNFRSF1B, TRDC, AC007969.4, FTH1, CDC14A, CDKN2D, XCL1, SAP30, PJA1, CCDC107, TRGC2, LPAR2, HLA-C, MAF1, TMEM255A, SPCS2P4, KCNA3, TAF3, CTSW, EEF1A1P28, GS1-124K5.12,
HLA-B, LPXN, DEF6, ZSCAN2, MAT2B, LYSET, GABPB1, MXI1, PYHIN1, MCUB, CAMK4, ELF1, AC009977.1, GLDCP1, RP11-114F3.5, TUBBP6, RPL23AP44, CD300A, TRBJ2-4, SH2D1A, CD53, RP11-302B13.1, RAC1P4, ACAP1, ITGB7,
RAB8B, SELPLG, RAB39B, TOX, LAG3, GNA13, PDXP, NINJ1, NHERF1, PTGDR, DNAJB9, TRAV8-2, ADPRM, SUPV3L1, RP11-288E14.2, CPA2, GOLGA7, HLA-H, PRDM1, DOK2, RNF4, IL2RB, CLPP, CCDC12, PRKCQ

Transcription factor: ZNF821 (zinc finger protein 821)
